Organism: Homo sapiens
Source: MSigDB 2026.2.Hs, GO biological process

Members (17):
DRD2 NR0B1 SOX2 POU1F1 SRD5A1 PITX2 SOX3 BMP2 ALDH1A2 CDH1 HESX1 GHRH SIX3 PROP1 SALL1 INHBB GLI2

Gene set: GOBP_PITUITARY_GLAND_DEVELOPMENT
pituitary gland development
Exact source: GO:0021983
